# absent sperm head

Organism: Mus musculus
Source: Mouse Genome Informatics, Mammalian Phenotype annotations of single-gene genotypes

absence of the head segment of the sperm cell

Genes whose perturbation gives this phenotype (28):
- Ccdc157 (coiled-coil domain containing 157): Ccdc157<em1Ymxi>/Ccdc157<em1Ymxi> PMID:38509755
- Fam170a (family with sequence similarity 170, member A): Fam170a<em1Osb>/Fam170a<em1Osb> PMID:32588889
- Sun5 (Sad1 and UNC84 domain containing 5): Sun5<em1Wli>/Sun5<em1Wli> PMID:28945193
- Adgrg2 (adhesion G protein-coupled receptor G2): Adgrg2<tm1Bend>/Y PMID:15367682
- Neurl1a (neuralized E3 ubiquitin protein ligase 1A): Neurl1a<tm1Led>/Neurl1a<tm1Led> PMID:11585928
- repro2: repro2/repro2 PMID:16920728
- Spatc1l (spermatogenesis and centriole associated 1 like): Spatc1l<em1Choc>/Spatc1l<em1Choc> PMID:30026308
- Cd59b (CD59b antigen): Cd59b<tm1Jha>/Cd59b<tm1Jha> PMID:16272280
- Spag17 (sperm associated antigen 17): Spag17<tm1b(KOMP)Wtsi>/Spag17<tm1b(KOMP)Wtsi> PMID:29690537
- Cntln (centlein, centrosomal protein): Cntln<em1Wli>/Cntln<em1Wli> PMID:34389728
- Cdc14a (CDC14 cell division cycle 14A): Cdc14a<em1Jgao>/Cdc14a<em1Jgao> PMID:32679235
- Ttll1 (tubulin tyrosine ligase-like 1): Ttll1<Gt(OST372941)Lex>/Ttll1<Gt(OST372941)Lex> PMID:20442420
- Actrt1 (actin-related protein T1): Actrt1<em1Xwei>/Y PMID:34422805
- Septin12 (septin 12): Septin12<em1Lych>/Septin12<em1Lych> PMID:35547809
- Npc1 (NPC intracellular cholesterol transporter 1): Npc1<m1N>/Npc1<m1N> PMID:16850391
- Spata6 (spermatogenesis associated 6): Spata6<tm1a(KOMP)Wtsi>/Spata6<tm1a(KOMP)Wtsi> PMID:25605924
- Lcn8 (lipocalin 8): Lcn8<em1Jgao>/Lcn8<em1Jgao> PMID:33631677
- Cep72 (centrosomal protein 72): Cep72<em1Lmgg>/Cep72<em1Lmgg> PMID:36277211
- swm2: swm2/swm2 PMID:16920728
- Xpo4 (exportin 4): Xpo4<em1Gshan>/Xpo4<+> PMID:36182935
- Tent5c (terminal nucleotidyltransferase 5C): Tent5c<em1Hncs>/Tent5c<em1Hncs> PMID:31087039
- Ccdc188 (coiled-coil domain containing 188): Ccdc188<em1Osb>/Ccdc188<em1Osb> PMID:39292630
- Gnrhr (gonadotropin releasing hormone receptor): Gnrhr<tm1Bhr>/Gnrhr<tm1Bhr> PMID:24324164
- Cfap157 (cilia and flagella associated protein 157): Cfap157<tm1d(EUCOMM)Hmgu>/Cfap157<tm1d(EUCOMM)Hmgu> PMID:27965440; Cfap157<tm1b(EUCOMM)Hmgu>/Cfap157<tm1b(EUCOMM)Hmgu> PMID:27965440
- Hadh (hydroxyacyl-Coenzyme A dehydrogenase): Hadh<em1Jgao>/Hadh<em1Jgao> PMID:36398584
- Pmfbp1 (polyamine modulated factor 1 binding protein 1): Pmfbp1<em1Wli>/Pmfbp1<em1Wli> PMID:30032984; Pmfbp1<em#Jfw>/Pmfbp1<em#Jfw> PMID:30298696
- Spag6l (sperm associated antigen 6-like): Spag6l<tm1Jfs>/Spag6l<tm1Jfs> PMID:12167721
- Ube2j1 (ubiquitin-conjugating enzyme E2J 1): Ube2j1<tm1.2Hpl>/Ube2j1<tm1.2Hpl> PMID:25320092

Identifier: MP:0009234
Synonyms: absent sperm heads; acephalic sperm; decapitated spermatozoa; headless sperm; sperm acephaly
Parent terms: is a abnormal sperm head morphology
